spindle
Homo sapiens, miEAA, miRPathDB GO Cellular component mature

microRNAs (21):
- hsa-miR-548as-3p
- hsa-miR-215-5p
- hsa-miR-30c-5p
- hsa-miR-193b-3p
- hsa-miR-6507-5p
- hsa-let-7g-3p
- hsa-miR-19b-3p
- hsa-miR-524-5p
- hsa-miR-92a-3p
- hsa-miR-520d-5p
- hsa-miR-196b-5p
- hsa-miR-16-5p
- hsa-miR-149-5p
- hsa-miR-196a-5p
- hsa-miR-100-5p
- hsa-miR-378a-3p
- hsa-miR-615-3p
- hsa-miR-328-3p
- hsa-let-7a-2-3p
- hsa-miR-4697-3p
- hsa-miR-192-5p
